olfactory learning
Gallus gallus, Gene Ontology annotations

Any process in an organism in which a relatively long-lasting adaptive behavioral change occurs in response to (repeated) exposure to an olfactory cue.

Identifier: GO:0008355
Parent terms: is a associative learning; is a olfactory behavior
Aspect: biological process
Evidence codes: IEA electronic annotation

Genes annotated directly (2):
- ADCY3 (adenylate cyclase 3): involved in, IEA
- GUCY2D (guanylate cyclase 2D, retinal): involved in, IEA
